# familial apolipoprotein C-II deficiency

Organism: Rattus norvegicus
Source: Alliance of Genome Resources disease annotations
Evidence codes: IEA electronic annotation

A familial chylomicronemia syndrome characterized by onset in adolescence or adulthood of hypertriglyceridemia and fasting chylomicronemia that has material basis in homozygous or compound heterozygous mutation in the APOC2 gene on chromosome 19q13.32.

Associated genes (1):
- Apoc2 (apolipoprotein C2): implicated via orthology, IEA based on APOC2 (Hsa)

Identifier: DOID:0111418
Synonyms: APOC2 deficiency; APOC2-RELATED DISORDER; Apolipoprotein C-II Deficiencies; Apolipoprotein C II Deficiency; familial APOC2 deficiency; familial apoC-II deficiency
Parent terms: is a autosomal recessive disease; is a familial chylomicronemia syndrome
